# chr11 86812702 86857705

Organism: Rattus norvegicus
Source: miEAA, miRBase Cluster precursor

microRNAs (2):
- rno-mir-1306
- rno-mir-185
